Organism: Rattus norvegicus
Source: Rat Genome Database disease ontology annotations
Further genes annotated only to more specific terms: 479
Evidence codes: ISO sequence orthology

Genes annotated directly (4):
- F2rl1 (F2R like trypsin receptor 1): ISO from CTD PMID:12682265
- Lalba (lactalbumin, alpha): ISO PMID:1327323
- Myd88 (MYD88, innate immune signal transduction adaptor): treatment, ISO PMID:31936237
- Tgfa (transforming growth factor alpha): ISO PMID:18956197

Disease: gastroenteritis
A gastrointestinal system infectious disease that involves inflammation of the lining of the stomach and small and large intestines, which is caused by viruses, bacteria, or parasites. Chemicals and drugs also cause gastroenteritis. The symptoms include diarrhea, loss of appetite, nausea, vomiting, cramps, and discomfort in the abdomen.
Identifier: DOID:2326
Synonyms: gastroenteritides; infectious colitis, enteritis and gastroenteritis
Parent terms: is a gastrointestinal system disease; is a Inflammation
Child terms with annotated genes: inflammatory bowel disease (411); mucositis (18); dysentery (6); campylobacteriosis (3); proctitis (1); gastritis (41); eosinophilic gastroenteritis (6); diverticulitis (4); appendicitis (5); Enterocolitis (60); Enteritis (21)
